# vcb complex

Organism: Homo sapiens
Source: Harmonizome dataset COMPARTMENTS Text-mining Protein Localization Evidence Scores
Set type: cellular component
Association: protein-cellular component associations from automated text-mining of biomedical literature
Measurement: association by text-mining

A protein complex that possesses ubiquitin ligase activity; the complex is usually pentameric; for example, in mammals the subunits are pVHL, elongin B, elongin C, cullin-2 (Cul2), and Rbx1. (Gene Ontology, GO_0030891)

Genes (23):
CUL2, ELOC, ELOB, RBX1, VHL, USP33, SLC49A4, HIF1A, ELOA, PRKN, SKP1, CDC34, RNF31, ERCC5, ERCC2, CUL3, ERCC4, XPC, XPA, CUL1, UBE2H, CCT4, MYC
